# GOBP_RESPONSE_TO_ACTIVITY

Organism: Mus musculus
Source: MSigDB 2026.2.Mm, GO biological process

response to activity

Members (100):
Abcc9, Abcg5, Adsl, Agt, Agtr1a, Akt1, Alad, Angpt2, Anxa2, Ark2n, Atp1a3, Atp5f1a, Bloc1s6, Bmp6, Bnip1, Capn3, Cat, Cbl, Ccl2, Cdk1, Cfl1, Col4a2, Col6a1, Creb1, Cry1,
Cry2, Cyba, Dag1, Edn1, Filip1l, Fkrp, Fn1, Fndc5, Fos, Gcg, Gclc, Gclm, Gpam, Hadh, Herc1, Hif1a, Hspa8, Hspd1, Il10, Il10ra, Il6, Itga2, Itga5, Itgb1, Itgb3,
Kdm6b, Kl, Lep, Lncbate10, Mb, Metrnl, Mir21a, Mir680-1, Mir680-2, Mir680-3, Mir705, Mir709, Mir762, Mmp2, Mstn, Myh2, Myh4, Myog, Ntrk1, Ostn, Oxct1, Oxt, Pck1, Perm1, Pik3ca,
Postn, Ppard, Ppargc1a, Prkaa1, Prkaa2, Prkag3, Prkdc, Prkn, Rarres2, Rnf170, Ryr2, Sco2, Selenon, Slc25a25, Slc38a2, Slc4a1, Slc7a5, Smtnl1, Sod2, Srl, Star, Tns2, Tomm20, Ucp3, Uqcrc1

Exact source: GO:0014823
